Transcription factor: ZBTB38 (zinc finger and BTB domain containing 38)
Species: Homo sapiens
Database: DoRothEA, low-confidence levels D and E
Confidence scale: A (highest, curated) to E (lowest, predicted from motifs or co-expression)

Confidence E, positive mode of regulation (550):
ZRANB1 ANKRD27 PAFAH1B1 HP1BP3 NFYB YAP1 HPS3 SDAD1 PARD3B SETD2 SKAP2 SP4 UBE2J1 SCRN1 TMEM106B PURA SEC23A CNOT1 PRUNE2 ZEB1 SLC22A5 FBXO34 RBM18 SETD3 TCF12
CRK SLMAP UBQLN2 RSF1 CBLL1 LYPLA2 CAPZA2 TRAPPC8 AFF4 GALC TRMT1L DSTN LIMS1 MMGT1 KTN1 RIC8B TTC33 HPS5 PRKAB2 SLAIN2 STARD13 PRICKLE2 FERMT2 VPS13C WAC
UBR2 TMOD1 SOAT1 PIGK CRTC3 CREB1 YPEL5 PDP1 HIPK3 DPY19L3 OSTM1 TGFBR2 KLHL20 PCDHGB7 CSDE1 WDR35 DPH3 BCAP29 NKIRAS1 ITGB1 MYLK KIF5B TMEM245 ANKRD50 SERINC1
PALLD WDR44 DENND5A FBXO30 PDCL KIFBP SYT11 EFR3A MAN1A2 NEK1 ZFR OTUB1 CILK1 RNF14 FAM20B PDE3A RC3H2 TMX4 MED21 WDR47 NBAS ZC3H13 ZFP1 PCYOX1 TAB2
CUL2 SCARB2 IQGAP1 TLK2 ZYG11B PPP2R5C WNK1 ARMCX3 SPTY2D1 PALS1 STAG2 NR3C1 AMOTL1 OXLD1 BCL2 HAPSTR1 VPS37A CTNNB1 SERINC3 CEP104 MAP9 YIPF4 OSBPL8 PPP3CB BTBD7
PRKG1 THRB CDC14B CHURC1 TOR1AIP1 MED1 ZNF644 LATS2 SNRPB UBR1 LMOD1 JADE2 KLHL23 BBS10 KLF7 IPO7 GPD1L CCDC91 SHOC2 MPP7 ANO6 G3BP2 WDR7 SMARCA5 SEPTIN10
TCEA1 MTDH RAD21 YY1 AP1S2 RDX TMPO ARL8B ZXDB RHOQ SEL1L RABGAP1 ZFYVE9 CBL BAZ1B PARVA AFTPH KLF12 ZNF106 TEK STAG1 MTMR9 DNAJC13 SLC25A53 LRRC58
IFIT5 KLHL28 DCAF10 HEATR5A EID1 HECTD1 RABEP1 UBE3A AKAP6 ILK AKT3 PBX1 MAPRE2 DYM BICRAL ERC1 USP25 ITGAV RASSF3 AKAP11 EIF5A2 RAB23 ICE1 SCMH1 ZBTB1
NCOA2 DOCK7 KIF1B KCNMA1 EIF2AK4 CALD1 SETD7 FBXL3 EGLN1 UTP14C ME2 ATRX NCKAP1 VEZF1 TRAK2 MFHAS1 NAA30 PPM1A CYP2U1 CPNE3 UBE2Q2 CCDC121 CERT1 NEDD4 NXPE3
FOXN3 PRKACB GOLIM4 JMY CDC42EP3 HECTD2 ZNF280D MPDZ ATP2C1 NEK7 MAP4 ARL6IP5 UTRN ITGA9 SEC62 HERPUD2 CAMSAP2 CCSER2 RAB11FIP2 SPIRE1 DIXDC1 BLTP3B HRAS SOCS5 TRIM37
ZNF518B TRIP11 KCTD12 LRCH1 ITPR1 DIPK1A TCP11L1 SECISBP2L ANTXR2 CEBPZ DNAJC21 ZNF148 DYNC1LI2 RPS6KC1 GOLPH3 NDFIP1 APC ABRAXAS1 NAA15 NFE2L1 PSIP1 TGOLN2 PHF20 SESTD1 PLCL1
ARHGAP5 ZBED3 STXBP4 CREBL2 HELZ FRY MSH6 KLHL38 FEM1B TGFBR3 DIAPH2 ASXL2 FBXO32 STARD3NL HIP1 ZNF143 SLC35A5 RAPGEF2 SH3GLB1 APPL1 ATF2 SORBS2 MYO9A EPC2 TAF2
HCFC2 FNBP1L REEP3 BRD7 SYNPO2 PCGF5 WWTR1 FYCO1 KLHL9 SON DUSP19 ATF7IP ADH5 KLHL42 TWSG1 ATG4C MAP1LC3B CLASP2 RECQL STAP2 PPP1R12B EIF4G2 NECTIN3 HMGN4 CADPS2
TJP1 ROR1 KL RNASEK POPDC1 RASSF8 LPP EXOC6B PTPN14 FILIP1 ENPP4 KAT2B SGCB MSANTD4 MPHOSPH9 PIK3R1 AIDA PCDHGB2 ANKRD46 CNNM2 SPART CACNA2D1 PPP1R12A DYNC1I2 XPO4
SYNJ2BP MAP4K3 TMEM230 USP34 GPC4 CRKL EIF2AK3 FZD3 CYSLTR1 PJA2 KATNAL1 DIP2C SEPTIN7 AP4E1 RAP2A DCTN1 CHM DCBLD2 GTF2A1 PKD2 RANBP2 ITSN1 EXOC5 RB1CC1 SNX18
ZBTB4 MEF2A SMARCE1 RAB3GAP1 FAM13B TACC1 BMI1 MSRB3 C5orf24 DOCK11 LTB4R DAAM2 LHFPL2 ITSN2 CAV1 CASP8AP2 CGGBP1 SLC9D1 FYTTD1 BMPR2 ANKRD17 ADPRH CLIC4 REV3L PDS5B
DDX3X RYBP DNAJB6 CSE1L SKIC3 ADCY9 TECPR2 QKI GNAQ RNF180 TAF3 KANK2 UBXN4 BAG2 EIF4A2 HINT3 ANKRD40 AGPS DUS1L SOS1 PDS5A SPIN1 CWC22 GYG1 STRN3
ZC3H7A TEAD1 RB1 EHBP1 KIDINS220 ZHX2 ARIH1 PTEN NBR1 DYRK1A TOPORS ROCK2 KIF13A NCOA4 GID4 MACF1 MBNL2 TNS1 FNIP2 PGM5 CEP120 IL6ST RAP1A RALGAPA1 JAK1
MBD5 CDYL PAIP1 PBRM1 KIAA1549 ESYT2 BBX C8orf88 FAM13C ATL3 LAMC1 OSBPL11 BICD2 ROCK1 SIRT1 CAB39 UPF2 HIBADH FTO EIF4E3 MBNL1 THAP1 TYW3 FAM168A APP
ZNF438 ENOX2 CDC73 USP47 RNF38 FER APPBP2 CTCF YTHDF3 NCOR1 CAP2 FZD7 MAN1A1 MIA3 LRP12 TNPO1 GNE CREB3L2 CRIM1 ATP2B4 KHDRBS3 VPS35 ARHGAP31 AFF1 SH3BGRL
DMD DBT ARB2A ZMYND11 RPS6KB2 FBXO8 EBP EFCAB14 CTBP2 RAB30 POLK LEPROTL1 SPOPL RAP1GDS1 CDC42BPA VCL ATL1 TMEM47 SETX GNS MITF TLN1 PPP2R3C PUM2 KPNA4
IDE LATS1 ZFHX3 NEK9 FBXW11 GKAP1 RSU1 FAM8A1 DHFR2 EFNA3 FCHSD2 MAPK1 CKAP5 RNF168 BMPR1A TRIM23 ST13 MT-CO3 KPNA3 NPTN PIK3CA CFL2 WIPF1 ZDHHC2 PPP2R5E
